Set: PC(22:6(4Z,7Z,10Z,13Z,16Z,19Z)/18:3(9Z,12Z,15Z))
Species: Homo sapiens
Database: Harmonizome dataset HMDB Metabolites of Enzymes
Link: http://www.hmdb.ca/metabolites/HMDB08732
Set type: metabolite
Association: protein-metabolite associations by manual literature curation
Measurement: association by literature curation

Genes (77):
ABCB4 APOA5 ARFGAP1 ATP10A ATP10B ATP10D ATP11A ATP11B ATP11C ATP8A1 ATP8A2 ATP8B1 ATP8B2 ATP8B3 ATP8B4 ATP9A BDH1 CEPT1 CHKA CHPT1 CLC LCAT LPCAT1 LPCAT2 LPCAT3
LRAT LYPLA1 LYPLA2 MOGAT2 PCTP PCYT1A PCYT1B PEBP1 PEBP4 PEMT PITPNA PITPNB PITPNM1 PITPNM2 PITPNM3 PLA2G10 PLA2G12A PLA2G12B PLA2G15 PLA2G1B PLA2G2A PLA2G2C PLA2G2D PLA2G2E PLA2G2F
PLA2G3 PLA2G4A PLA2G4B PLA2G4C PLA2G4D PLA2G4E PLA2G4F PLA2G5 PLA2G6 PLB1 PLCD3 PLD1 PLD2 PLD3 PLD4 PLD6 PLSCR1 PLSCR2 PLSCR3 PLSCR4 PLSCR5 PLTP PNPLA6 PTDSS1 SCGB1A1
SGMS1 SGMS2
